Organism: Bos taurus
Source: Gene Ontology annotations
Aspect: molecular function
Evidence codes: IEA electronic annotation

Genes annotated directly (2):
- ARV1 (ARV1 homolog, fatty acid homeostasis modulator): enables, IEA
- OSBP (oxysterol binding protein): enables, IEA

Further genes annotated to more specific terms (20):
- A0AAA9SJ06
- ABCA1 (ATP binding cassette subfamily A member 1)
- ABCG1 (ATP binding cassette subfamily G member 1)
- ABCG5 (ATP binding cassette subfamily G member 5)
- APOA1 (apolipoprotein A1)
- APOA2 (apolipoprotein A2)
- APOA4 (apolipoprotein A4)
- APOB (apolipoprotein B)
- APOE (apolipoprotein E)
- GRAMD1C (GRAM domain containing 1C)
- LOC132345653 (STARD3 N-terminal-like protein)
- MTTP
- NPC1 (NPC intracellular cholesterol transporter 1)
- NPC2 (NPC intracellular cholesterol transporter 2)
- OSBPL2 (oxysterol binding protein like 2)
- SCP2
- STAR (steroidogenic acute regulatory protein)
- STARD3NL (STARD3 N-terminal like)
- STARD5
- TCAP (titin-cap)

GO term: sterol transfer activity
Removes a sterol from a membrane or a monolayer lipid particle, transports it through the aqueous phase while protected in a hydrophobic pocket, and brings it to an acceptor membrane or lipid particle.
Identifier: GO:0120015
Synonyms: sterol carrier activity
Parent terms: is a lipid transfer activity
Child terms with annotated genes: cholesterol transfer activity (20)
